Organism: Homo sapiens
Source: miEAA, NPInter precursor

microRNAs (2):
- hsa-mir-24-1
- hsa-mir-6838

microRNA set: NAE1
